microRNA set: TMEM38A
Species: Homo sapiens
Database: miEAA, miRTarBase mature

microRNAs (23):
hsa-miR-106a-5p, hsa-miR-106b-5p, hsa-miR-1295b-3p, hsa-miR-17-5p, hsa-miR-20a-5p, hsa-miR-20b-5p, hsa-miR-302a-3p, hsa-miR-302b-3p, hsa-miR-302c-3p, hsa-miR-302d-3p, hsa-miR-302e, hsa-miR-3159, hsa-miR-372-3p, hsa-miR-373-3p, hsa-miR-519d-3p, hsa-miR-520a-3p, hsa-miR-520b-3p, hsa-miR-520c-3p, hsa-miR-520d-3p, hsa-miR-520e-3p, hsa-miR-526b-3p, hsa-miR-6807-5p, hsa-miR-93-5p
